Organism: Rattus norvegicus
Source: Gene Ontology annotations
Aspect: biological process
Evidence codes: ISO sequence orthology; ISS sequence or structural similarity

Genes annotated directly (1):
- Flrt2 (fibronectin leucine rich transmembrane protein 2): involved in, ISS; ISO

Further genes annotated to more specific terms (5):
Gata5, Cplane2, Acvr1, Tgfb2, Tgfbr2

GO term: cell adhesion involved in heart morphogenesis
The attachment of a cell, either to another cell or to an underlying substrate such as the extracellular matrix, via cell adhesion molecules that contributes to the shaping of the heart.
Identifier: GO:0061343
Parent terms: is a cell adhesion; part of heart morphogenesis
Child terms with annotated genes: endocardial cushion fusion (5)
